# septin cytoskeleton (GO:0032156)

Organism: Saccharomyces cerevisiae
Source: YeastEnrichr library GO Cellular Component 2018
Set type: genes annotated to a Gene Ontology cellular component

Genes (12):
- BNI4 (Bni4p)
- CDC10 (septin CDC10)
- CDC11 (septin CDC11)
- CDC12 (septin CDC12)
- CDC3 (septin CDC3)
- CDC42 (Rho family GTPase CDC42)
- KCC4 (serine/threonine protein kinase)
- SHS1 (septin SHS1)
- SIZ1 (SUMO ligase SIZ1)
- SMT3 (SUMO family protein SMT3)
- SPR28 (septin SPR28)
- SPR3 (septin SPR3)
